GO term: protein localization to microtubule plus-end
Species: Macaca mulatta
Database: Gene Ontology annotations
Description: A process in which a protein is transported to, or maintained in, a location at a microtubule plus-end.
Identifier: GO:1904825
Synonyms: protein localisation to microtubule plus-end
Parent terms: is a protein localization to microtubule end
Child terms with annotated genes: protein localization to cytoplasmic microtubule plus-end (1)
Aspect: biological process
Evidence codes: IBA biological aspect of ancestor; IEA electronic annotation

Genes annotated directly (2):
- GAS2L1 (growth arrest specific 2 like 1): involved in, IEA; IBA
- GAS2L2 (growth arrest specific 2 like 2): involved in, IBA; IEA

Further genes annotated to more specific terms (1):
ABL1
